GO term: histone H3K4 methyltransferase activity
Species: Candida albicans SC5314
Database: Gene Ontology annotations
Description: Catalysis of the reaction: S-adenosyl-L-methionine + histone H3 L-lysine (position 4) = S-adenosyl-L-homocysteine + histone H3 N6-methyl-L-lysine (position 4). This reaction is the addition of up to three methyl groups to the lysine residue at position 4 of the histone H3 protein.
Identifier: GO:0042800
Synonyms: histone H3 lysine 4-specific methyltransferase activity; histone H3K4 methylase activity; histone lysine N-methyltransferase activity (H3-K4 specific); histone methylase activity (H3-K4 specific); histone methyltransferase activity (H3-K4 specific); histone-H3K4 methyltransferase activity
Parent terms: is a protein-lysine N-methyltransferase activity; is a histone H3 methyltransferase activity
Aspect: molecular function
Evidence codes: IBA biological aspect of ancestor; IMP mutant phenotype

Genes annotated directly (3):
- SET1 (histone methyltransferase): enables, IMP PMID:16629671; IBA
- CTM1 (cytochrome c lysine N-methyltransferase): enables, IBA
- CAALFM_C505150CA (protein-lysine N-methyltransferase): enables, IBA
